# cellular response to low-density lipoprotein particle stimulus

Organism: Sus scrofa
Source: Gene Ontology annotations
Aspect: biological process
Evidence codes: IEA electronic annotation; ISS sequence or structural similarity

Any process that results in a change in state or activity of a cell (in terms of movement, secretion, enzyme production, gene expression, etc.) as a result of a low-density lipoprotein particle stimulus.

Genes annotated directly (5):
- CD9 (CD9 molecule): involved in, ISS
- FCER1G (Fc epsilon receptor Ig): involved in, ISS; IEA
- ITGB1 (integrin subunit beta 1): involved in, IEA; ISS
- ITGB2 (integrin subunit beta 2): involved in, ISS
- SYK (spleen associated tyrosine kinase): involved in, IEA; ISS

Genes annotated directly: involved in, IEA (5):
- CD81 (CD81 molecule)
- CES1 (carboxylesterase 1)
- RXRA (retinoid X receptor alpha)
- SREBF2 (sterol regulatory element binding transcription factor 2)
- TGFB1 (transforming growth factor beta 1)

Further genes annotated to more specific terms (8):
ADTRP, CDH13, LPL, MIA3, MYD88, TLR4, TLR6, TREM2

Identifier: GO:0071404
Parent terms: is a response to lipoprotein particle; is a cellular response to lipoprotein particle stimulus
Child terms with annotated genes: low-density lipoprotein particle mediated signaling (2); cellular response to oxidised low-density lipoprotein particle stimulus (6)
